Gene list: LINC02393
Species: Homo sapiens
Database: Enrichr library lncHUB lncRNA Co-Expression
Set type: genes whose expression correlates most with the named gene across public RNA-seq samples
Resource: https://amp.pharm.mssm.edu/lnchub/

Genes (100):
FNTA, RNF19B, SCN9A, ABCC5, PSMD2, EIF4G1, ICAM1, TMEM116, TP63, PTDSS1, ACTL6A, NPL, SLC20A2, RNF170, POLB, ADAM23, IKBKB, TBCCD1, ABCC1, GINS4, SCML2, GARIN5B, NKAIN2, GCSAM, TSPEAR,
WNT2, ACAP2, TYK2, CSAG3, FXR1, ADCY10, SLC2A1, IL17REL, SLC7A11, SPAST, TNFRSF4, GCLC, TMTC3, ZNF639, FAM237A, PGD, VDAC3, SLC35G1, TGIF2LX, RBM19, ANKRD34C, SERTAD2, ICAM4, ADAMTS17, POGLUT1,
KAT6A, MFN1, ASZ1, SLC4A11, GOLGA7, POMK, AP3M2, LRRC4, ABCA13, GPAT4, ZSCAN5A, NPPC, WNT5A, MARK1, DCC, GCLM, SENP2, CSAG2, TNFAIP3, EDDM13, EIF5A2, CNGB3, CEP19, HYOU1, KREMEN2,
TP73, DENND4A, HGSNAT, XPOT, GPC1, BLMH, COLQ, ME1, THAP1, COL21A1, CXCL13, TRIM16L, VRK2, PMAIP1, PLAT, ZBTB8B, SMIM19, SOST, ADH7, C12orf56, ICAM5, CHRNA6, LRP12, ICOSLG, NDRG1
